Disease: familial schizencephaly
Species: Homo sapiens
Database: GenCC gene-disease validity submissions
Identifier: MONDO:0018829

Genes (1):
- COL4A1 (collagen type IV alpha 1 chain): supportive (autosomal recessive, Orphanet) PMID:23225343 PMID:25500781
